# SH3 domain binding (GO:0017124)

Organism: Caenorhabditis elegans
Source: WormEnrichr library Coexpression Predicted GO Molecular Function 2018
Set type: genes predicted for the term from their co-expression with genes already linked to it

Genes (97):
cpt-1 sea-2 nhr-25 cam-1 ceh-44 dpy-27 lgl-1 srgp-1 ptrn-1 mbk-2 chd-3 gei-17 ark-1 mel-11 unc-51 sin-3 rbr-2 mep-1 egl-27 nsy-1 daf-3 jmjd-3.1 sor-1 clr-1 unc-16
sam-10 hmp-1 trr-1 pqn-80 alg-1 epg-7 ssl-1 dlg-1 ogt-1 ric-8 egl-46 ksr-1 osg-1 zfp-1 vab-10 dsh-1 emb-30 C56C10.9 kin-18 daf-19 atf-7 syg-2 cdc-14 ptp-3 grdn-1
vab-1 let-19 set-16 kin-32 let-526 ttyh-1 rga-9 let-363 ebax-1 tbc-13 csk-1 plx-1 sup-26 epc-1 rpm-1 myrf-2 rin-1 oxi-1 F14B4.1 gap-2 wnk-1 cbp-1 cdc-25.2 lsy-12 sdc-3
gck-4 madd-2 lrk-1 inx-3 Y48G8AL.15 src-1 daf-15 sma-9 efn-4 magi-1 alg-2 unc-73 piki-1 lit-1 lat-1 R09E10.5 pkn-1 ldb-1 syd-2 pha-4 pac-1 hbl-1
